# UTP binding

Organism: Gallus gallus
Source: Gene Ontology annotations
Aspect: molecular function
Evidence codes: IEA electronic annotation

Binding to UTP, uridine 5'-triphosphate.

Genes annotated directly (1):
- MTPAP (mitochondrial poly(A) polymerase): enables, IEA

Identifier: GO:0002134
Parent terms: is a pyrimidine ribonucleotide binding; is a anion binding
